achalasia
Saccharomyces cerevisiae S288C, Alliance of Genome Resources disease annotations

An esophageal disease that is characterized by an inability of the esophagus to move food toward the stomach resulting from the lower esophogeal sphincter not fully relaxing during swallowing.

Identifier: DOID:9164
Synonyms: achalasia of cardia; achalasia of esophagus; achalasias; cardiospasm; cardiospasms; esophageal achalasia
Parent terms: is a dyskinesia of esophagus
Child terms with annotated genes: neurodevelopmental disorder with achalasia, polyneuropathy, and alacrima (1)
Evidence codes: IEA electronic annotation

Associated genes (1):
- BUD13 (Bud13p): implicated via orthology, IEA based on BUD13 (Hsa)

Further genes annotated to more specific terms (1):
- NDC1 (Ndc1p)
